RNA surveillance
Gallus gallus, Gene Ontology annotations

A process that identifies and degrades defective or aberrant RNAs.

Identifier: GO:0071025
Synonyms: aberrant RNA catabolic process; RNA quality control
Parent terms: is a RNA catabolic process
Child terms with annotated genes: cytoplasmic RNA surveillance (2); nuclear RNA surveillance (31); tRNA surveillance (6)
Aspect: biological process
Evidence codes: IEA electronic annotation

Genes annotated directly (1):
- PELO (pelota mRNA surveillance and ribosome rescue factor): involved in, IEA

Further genes annotated to more specific terms (34):
- INTS12 (integrator complex subunit 12)
- SUPV3L1 (Suv3 like RNA helicase)
- WDR82 (WD repeat domain 82)
- TRNT1 (tRNA nucleotidyl transferase 1)
- REXO2 (RNA exonuclease 2)
- INTS4 (integrator complex subunit 4)
- ZC3H4 (zinc finger CCCH-type containing 4)
- ZCCHC7 (zinc finger CCHC-type containing 7)
- EXOSC10 (exosome component 10)
- INTS15 (integrator complex subunit 15)
- EXOSC6 (exosome component 6)
- INTS11 (integrator complex subunit 11)
- INTS6 (integrator complex subunit 6)
- VWA9 (von Willebrand factor A domain containing 9)
- PPP2CB (protein phosphatase 2 catalytic subunit beta)
- PPP2CA (protein phosphatase 2 catalytic subunit alpha)
- INTS7 (integrator complex subunit 7)
- INTS3 (integrator complex subunit 3)
- MYEF2 (myelin expression factor 2)
- XRN1 (5'-3' exoribonuclease 1)
- INTS10 (integrator complex subunit 10)
- RBX1 (ring-box 1)
- INTS1 (integrator complex subunit 1)
- EXOSC5 (exosome component 5)
- INTS2 (integrator complex subunit 2)
- MAGOH (mago homolog, exon junction complex core component)
- INTS9 (integrator complex subunit 9)
- EXOSC2 (exosome component 2)
- HNRNPM (heterogeneous nuclear ribonucleoprotein M)
- EXOSC8 (exosome component 8)
- DIS3 (DIS3 homolog, exosome endoribonuclease and 3'-5' exoribonuclease)
- EXOSC3 (exosome component 3)
- SWT1 (SWT1, RNA endoribonuclease homolog)
- INTS5 (integrator complex subunit 5)
